# response to acetylcholine

Organism: Macaca mulatta
Source: Gene Ontology annotations
Aspect: biological process
Evidence codes: IEA electronic annotation

Any process that results in a change in state or activity of a cell or an organism (in terms of movement, secretion, enzyme production, gene expression, etc.) as a result of an acetylcholine stimulus.

Genes annotated directly (3):
- CHRNA7 (cholinergic receptor nicotinic alpha 7 subunit): involved in, IEA
- EDNRA (endothelin receptor type A): involved in, IEA
- FBN1 (fibrillin 1): involved in, IEA

Further genes annotated to more specific terms (38):
- A0A5F7ZDP3
- ATP2B4 (ATPase plasma membrane Ca2+ transporting 4)
- CHRM1 (cholinergic receptor muscarinic 1)
- CHRM2 (cholinergic receptor muscarinic 2)
- CHRM3 (cholinergic receptor muscarinic 3)
- CHRM4 (cholinergic receptor muscarinic 4)
- CHRM5 (cholinergic receptor muscarinic 5)
- CHRNA1 (cholinergic receptor nicotinic alpha 1 subunit)
- CHRNA10 (cholinergic receptor nicotinic alpha 10 subunit)
- CHRNA2 (cholinergic receptor nicotinic alpha 2 subunit)
- CHRNA3 (cholinergic receptor nicotinic alpha 3 subunit)
- CHRNA4 (cholinergic receptor nicotinic alpha 4 subunit)
- CHRNA5 (cholinergic receptor nicotinic alpha 5 subunit)
- CHRNA6 (cholinergic receptor nicotinic alpha 6 subunit)
- CHRNA9 (cholinergic receptor nicotinic alpha 9 subunit)
- CHRNB1 (cholinergic receptor nicotinic beta 1 subunit)
- CHRNB2 (cholinergic receptor nicotinic beta 2 subunit)
- CHRNB3 (cholinergic receptor nicotinic beta 3 subunit)
- CHRNB4 (cholinergic receptor nicotinic beta 4 subunit)
- CHRND (cholinergic receptor nicotinic delta subunit)
- CHRNE (cholinergic receptor nicotinic epsilon subunit)
- CHRNG (cholinergic receptor nicotinic gamma subunit)
- GNA11 (G protein subunit alpha 11)
- HRH3 (histamine receptor H3)
- HRH4 (histamine receptor H4)
- ITPR1 (inositol 1,4,5-trisphosphate receptor type 1)
- LOC100427419 (lymphocyte antigen 6G6e)
- LOC719678
- LY6G6F (lymphocyte antigen 6 family member G6F)
- LY6H (lymphocyte antigen 6 family member H)
- LYNX1 (Ly6/neurotoxin 1)
- LYPD1 (LY6/PLAUR domain containing 1)
- OPRM1 (opioid receptor mu 1)
- PLCB1 (phospholipase C beta 1)
- PRKCB (protein kinase C beta)
- PSCA (prostate stem cell antigen)
- RGS10 (regulator of G protein signaling 10)
- SLURP2 (secreted LY6/PLAUR domain containing 2)

Identifier: GO:1905144
Parent terms: is a response to nitrogen compound; is a response to oxygen-containing compound
Child terms with annotated genes: cellular response to acetylcholine (39)
